Gene list: COPS5
Species: Homo sapiens
Database: Enrichr library BioPlex 2017
Set type: proteins that physically interact with the named protein or belong to its complex
Resource: http://bioplex.hms.harvard.edu/

Genes (27):
- APBB3 (amyloid beta precursor protein binding family B member 3)
- BTBD1 (BTB domain containing 1)
- BTBD2 (BTB domain containing 2)
- CIPC (CLOCK interacting pacemaker)
- COPS2 (COP9 signalosome subunit 2)
- COPS3 (COP9 signalosome subunit 3)
- COPS4 (COP9 signalosome subunit 4)
- COPS6 (COP9 signalosome subunit 6)
- COPS7A (COP9 signalosome subunit 7A)
- COPS7B (COP9 signalosome subunit 7B)
- COPS8 (COP9 signalosome subunit 8)
- CUL3 (cullin 3)
- CUL4A (cullin 4A)
- CUL4B (cullin 4B)
- DCAF4 (DDB1 and CUL4 associated factor 4)
- DDB2 (damage specific DNA binding protein 2)
- DENR (density regulated re-initiation and release factor)
- DET1 (DET1 partner of COP1 E3 ubiquitin ligase)
- FBXL5 (F-box and leucine rich repeat protein 5)
- FBXO17 (F-box protein 17)
- FBXO7 (F-box protein 7)
- FNIP1 (folliculin interacting protein 1)
- GNB5 (G protein subunit beta 5)
- GPS1 (G protein pathway suppressor 1)
- KLHL10 (kelch like family member 10)
- TPD52L2 (TPD52 like 2)
- UBE2M (ubiquitin conjugating enzyme E2 M)
